# TIGD4 (tigger transposable element derived 4)

Organism: Homo sapiens
Source: ChEA3 tissue library, other lower GI
Content: genes co-expressed with the factor in samples of this tissue

Co-expressed genes (300):
SLC9C2 INMT-MINDY4 RGPD3 AC004980.10 JRKL ERICH2 POLG2 CCDC39 TTC32 B3GAT2 RP11-766F14.2 RP11-258C19.4 TRA2A FAM76A RP11-517P14.7 MT-ATP8 RP11-562I5.2 RP11-724O16.1 DNAAF2 RP11-255H23.5 OSTCP1 TRIM60P18 RP11-397J20.1 ANKRA2 RP11-242D8.2
ZNF726 SUMO2P19 ARL6IP6 PTER RP11-562I5.1 DIRAS3 RP1-7G5.5 BMS1P16 RP11-326C3.16 RP11-478C6.6 TAF13 MARS2 RP11-110I1.5 RP5-1047A19.6 TMEM167B BNIP3P17 GTF2H3 RP3-468K18.6 UFL1 VN1R83P MSTN RP11-32B5.1 CTD-2623N2.3 SMIM17 GOLGA8CP
RBM45 RANP4 CTD-2542C24.14 RUMY4 MTATP6P26 RP13-210D15.8 NKAIN2 MDH1B FOXD4L5 DCD CTD-2561J22.2 ZNF833P CHORDC1 PTGES3P2 AC004383.3 EMC2 APOBEC4 RP11-458F8.1 RP11-611L7.2 PCNP LRRIQ3 GMFB SEPTIN14 ANKRD49 GTF2H2C_2
AC087350.1 ARL13A ZNF816-ZNF321P UFM1 PSMD12 RP11-585F1.6 CTD-2062F14.2 ZNF326 HTR1F ZNF878 CTD-3105H18.4 VN1R81P GLMN TRNT1 CD24 RADX ZNF204P VPS26A ERI2 SRSF11 NMD3P1 RP11-410L14.1 AC008914.1 YWHAZP4 PAIP1P1
OTUD6B CTAGE7P AL109927.1 HMGB1 SLC68A2P DPY19L2P4 RP4-800G7.3 HNRNPH1 OOSP1P2 IMPG1 ZNF572 VN1R42P AC008746.5 RP11-390G14.1 AC069282.6 RP11-728K20.1 SNRNP48 RP3-382I10.7 SNRPGP14 MTND6P21 MZT1 ZNF253 NOXRED1 RP11-814E24.3 MTBP
AL138706.1 RP11-521C10.1 SCML2P2 RAD23B SLX4IP HNRNPA3P12 ACTR2 DCUN1D4 PTGES3 CDC37L1 CTC-471J1.10 CYCSP34 MTND5P28 LRRC39 BNIP3P39 FAM76B BNIP3P16 FAM199X SPATA9 FASTKD3 ELOCP19 YAP1 NXT2 UBE2K SPATA2P1
RP11-1365D11.1 FGFR1OP2 ZNF597 CATSPERE TLCD4-RWDD3 FSD1L SET RP11-678L1.1 TTC41P SEPTIN14P4 RPSAP72 AC007000.10 CARF TAS2R10 CTA-246H3.11 AC073415.2 OCLM GTF2A1 GOLGA8J DUXAP1 SPCS3 ECHDC1 SREK1 RP11-349G13.3 ZRANB2
UBE2FP3 CLDN8 CTD-2331H12.5 RP11-573M3.3 PRKAA2 RAB33B POLR2KP1 RP11-255H23.2 TM4SF19-DYNLT2B HNRNPDL ERVFRD-3 SFPQ AC074117.13 RP11-409C19.2 PLEKHG7 FCF1P2 BBS10 ZFP2 ZBTB6 GOLT1B RP11-797H7.1 KARS1P3 DSCC1 RP11-488L18.4 SH2D1B
SERP1 RP11-606M12.1 AP000295.9 RP11-603J24.9 ZNF670 RP11-454L9.2 RPL31P52 BCAS2 EIF1AX TMEM267 SPRY3 FGF8 RP11-379B18.1 STAM2 CBX3P2 DDIAS AP1S2 THNSL1 SLC22A16 XRCC4 FNBP1P1 HAT1 THUMPD1 TRMT13 RP11-382D8.3
RP11-804F13.2 ING3 TMEM123 IFT25 EFHC2 ZNF887P ERI1 RP11-365F18.6 SAR1A KLRF1 MAGOH2P IFT80 TTC14 MFAP3L RP11-210N13.1 RP1-39G22.4 GORAB JKAMP EIF4EP1 DENR RP11-299J3.6 ZNF849P VN1R85P RP11-30L15.4 RP3-418A9.3
UBXN4 UBE2E1 BNIP3P18 ZNF723 RBM25 RP11-686D22.3 TAS2R20 AC079753.4 AC005776.1 KBTBD6 LRRC70 NUP62CL MTPN MUC15 VNN3P HNRNPA3 OR10AE1P CTD-2124B8.2 DYNLT2 HESX1 EFCAB7 PNISR ZNF443 ERICH6B CCP110
ARL5AP3 ALG6 RP11-514O12.4 RP11-463D19.2 TIMM9P2 SRSF10 RP3-408N23.4 PPP1R3D PAN3 RP11-82K18.2 ZNF770 ZNF502 DCAF17 CERT1 CALM2P2 SIRT1 METTL18 SLC25A36 MYCT1 MBLAC2 HNRNPA2B1 TEX56P PHF6 B3GALNT1 ZNF569
